# developmental and epileptic encephalopathy 53

Organism: Drosophila melanogaster
Source: Alliance of Genome Resources disease annotations
Evidence codes: IEA electronic annotation

A developmental and epileptic encephalopathy characterized by infantile onset of intractable seizures, hypotonia, poor or absent global development, severe intellectual disability and spastic quadriplegia that has material basis in homozygous or compound heterozygous mutation in the SYNJ1 gene on chromosome 21q22.

Associated genes (1):
- Synj (Synaptojanin): implicated via orthology, IEA based on SYNJ1 (Hsa)

Identifier: DOID:0080464
Synonyms: DEE53; early infantile epileptic encephalopathy 53; EIEE53
Parent terms: is a early infantile epileptic encephalopathy; is a autosomal recessive disease; is a developmental and epileptic encephalopathy
